Linagliptin
Homo sapiens, DSigDB

Evidence: text mining of abstracts

Genes named with it (8):
- CDT1 (chromatin licensing and DNA replication factor 1): PMID 21340661, 22198311, 22198311, 23073734, 23073734, 22568694
- DPP4 (dipeptidyl peptidase 4): PMID 20160157, 24783507, 24783507, 23994324, 22420306, 22420306
- GCG (glucagon): PMID 21680988, 21352464, 22420306, 22482239, 22482239, 21916836
- GIP (gastric inhibitory polypeptide): PMID 22952411, 22482239, 22986920, 22587735, 23125920, 20708812
- GLP1R (glucagon like peptide 1 receptor): PMID 24821550, 23125920, 24530555, 22405266, 24373234, 24373234
- HBB (hemoglobin subunit beta): PMID 21680988, 22952411, 22939034, 25083132, 24326003, 22318932
- HLP (hyperkeratosis lenticularis perstans): PMID 21084763, 20497745, 22568694, 22440191, 22686547, 20690781
- INS (insulin): PMID 22913735, 23672632, 21205122, 21205122, 23033241, 21916836
